MT-ATP6-related mitochondrial spastic paraplegia
Homo sapiens, Orphanet rare diseases and associated genes

A rare complex hereditary spastic paraplegia characterized by adulthood-onset of slowly progressive, bilateral, mainly lower limb spasticity and distal weakness associated with lower limb pain, hyperreflexia, and reduced vibration sense. Axonal neuropathy is frequently observed on electromyography and nerve conduction examination.

Identifier: ORPHA:320360
Parent terms: is a Complex hereditary spastic paraplegia

Associated genes (1):
- MT-ATP6 (mitochondrially encoded ATP synthase 6): disease-causing germline mutation(s), PMID:20656066
